Set: PMC9528698-NIHMS1835045-supplement-Supp Table 35 12.Xlsx-Control TTN-Gene TTN
Species: Homo sapiens
Database: Enrichr library Rummagene kinases
Study: PMC9528698
Set type: gene sets mined from supplementary tables of open-access papers
Resource: https://rummagene.com/

Genes (75):
NTN1 LRP4 GABRB1 TIMP1 EPB41L4B PCED1B NGF APOD SULT1A2 SOX5 DKK3 SULT1A4 MED19 BMPER PPEF1 COL23A1 F5 ACSL1 TRIML2 TMEM108 SEMA3A DOK5 GULP1 CTSC CALCRL
LDLRAD3 AK5 CEMIP2 DKK2 LDB2 FBXO34 HAS2 SREBF1 SULT1A3 MEST ADAMTS12 HMCN1 SLC4A7 ADAMTS9 HIBCH CYP1B1 TM4SF1 GPAM INHBA TLL1 RAB38 RASGEF1B RUNX1 MID1 SULT1A1
C1R ADGRB3 ATP13A3 EMCN SH3GL2 DYSF GNA14 ZNF804B ANGPTL4 MGST1 LSR CCL2 PTGIS CFD MEIS2 ATP1B1 COL3A1 IL1R1 OPCML PDE1A LEPR PCDH15 THSD7A FTL PLA2G2A
